Organism: Rattus norvegicus
Source: Rat Genome Database disease ontology annotations
Further genes annotated only to more specific terms: 4201
Evidence codes: ISO sequence orthology

Genes annotated directly (2):
- Atm (ATM serine/threonine kinase): ISO from ClinVar PMID:11606401
- Rad52 (RAD52 DNA repair protein): disease progression, ISO PMID:27984746

Disease: intestinal cancer
A gastrointestinal system cancer that is located in the intestine.
Identifier: DOID:10155
Synonyms: intestinal cancers; intestines cancer; malignant intestinal tumors; malignant neoplasm of intestine
Parent terms: is a gastrointestinal system cancer; is a Intestinal Neoplasms
Child terms with annotated genes: small intestine cancer (18); large intestine cancer (4195)
